# Huntington Disease

Organism: Homo sapiens
Source: DisGeNET, curated associations
Class: Disease or Syndrome

Associated genes (17):
- HTT (huntingtin): score 1.00; CTD, GENOMICS_ENGLAND, ORPHANET; 12 papers
- CNR1 (cannabinoid receptor 1): score 0.36; CTD; 1 papers
- OGG1 (8-oxoguanine DNA glycosylase): score 0.36; CTD; 1 papers
- GDNF (glial cell derived neurotrophic factor): score 0.34; CTD; 1 papers
- SLC2A3 (solute carrier family 2 member 3): score 0.33; ORPHANET; 1 papers
- SLC29A1 (solute carrier family 29 member 1 (Augustine blood group)): score 0.32; CTD; 1 papers
- FAAH (fatty acid amide hydrolase): score 0.32; CTD; 1 papers
- MAOA (monoamine oxidase A): score 0.32; CTD; 1 papers
- AIFM1 (apoptosis inducing factor mitochondria associated 1): score 0.32; CTD; 1 papers
- RCAN1 (regulator of calcineurin 1): score 0.31; CTD; 1 papers
- GAP43 (growth associated protein 43): score 0.30; GENOMICS_ENGLAND; 1 papers
- MAOB (monoamine oxidase B): score 0.30; CTD; 1 papers
- RELN (reelin): score 0.30; GENOMICS_ENGLAND; 1 papers
- GAL (galanin and GMAP prepropeptide): score 0.30; GENOMICS_ENGLAND; 1 papers
- IP6K2 (inositol hexakisphosphate kinase 2): score 0.30; CTD; 1 papers
- DIABLO (diablo IAP-binding mitochondrial protein): score 0.30; CTD; 1 papers
- NRSN1 (neurensin 1): score 0.30; GENOMICS_ENGLAND; 1 papers

UMLS: C0020179
